ARNTL2 (basic helix-loop-helix ARNT like 2)
Homo sapiens, ChEA3 tissue library, circulatory

Content: genes co-expressed with the factor in samples of this tissue

Co-expressed genes (300):
SMURF2, CEP170, RECQL, CAPN2, SRPK1, SFXN1, MTPN, ITGA2, KNL1, HMGA2, ARMC1, ARSJ, ASPM, ABCE1, APAF1, SLC25A24, UBA6, GNG12, DPY19L1, UHMK1, ANLN, UBE3C, IGF2BP3, CIP2A, ASCC3,
VEPH1, KIF14, SACS, EFL1, MAP1B, HAUS6, PTPN14, ZDHHC2, CUL2, DEPDC1, NLN, DIAPH3, MYO5A, CENPE, B4GALT6, MYO10, G2E3, CD59, C10orf88, PSMD1, RP11-598P20.3, KPNA4, ACTR3, GPR180, NRCAM,
FANCB, SPATS2, NLGN1, MRPL19, SGO2, PGM2, NFE2L3, POLR2B, CDC27, CCNA2, SMC2, BNC1, CSNK2A1, YES1, MTMR6, LAMC2, TENM3, POLR3G, CCDC15, ZWILCH, NUP205, RARB, PHF6, NIPA2, BZW1,
RAI14, PRKAR2A, PLAA, ETV5, ZNF175, NCAPG, ABCB10, ADTRP, SSR3, CPSF2, HACD3, UGGT1, MTDH, DKK1, CAPZA1, CENPI, IPO7, COPB1, PLS3, MAN2A1, OSBPL3, KIF11, PRSS23, ELP1, POLR3A,
ARHGAP11A, ITGB1, HAUS2, POLH, NAA15, GLUD1, FRMD6, NCEH1, PLK4, CDCA2, SVIP, EXOC5, GSTCD, BRIP1, APBB2, SYNJ2, OTUD6B, DHX15, FASTKD2, SMS, ECI2, DLG1, PKIA, GTF2E2, KIFBP,
POLQ, SKIC3, HEATR1, SHCBP1, GNPNAT1, PTK2, MAP4K4, RPEP4, HELLS, LARS1, KCNAB1, NCS1, MAPK1, LRRC40, GRB14, POP1, RANBP6, WDHD1, AQR, CCND1, YWHAQ, MSN, MCMBP, INTS8, UAP1,
CHEK1, PARPBP, PAQR3, ADGRL4, G3BP1, PRR11, KPNB1, CEP55, CKAP2L, CUL4B, KNTC1, CLTC, GEMIN5, FRMD5, MTREX, NRIP3, E2F7, GSPT1, EIF2AK4, ZNF185, NRAS, EXTL2, DCBLD2, KLHL9, TOPBP1,
CRIM1, ZNF804A, PDP1, DNA2, DNM1L, MARCHF3, PPAT, HSPA8, TOP2A, TAF2, SMARCAD1, SNX6, RP11-575G13.2, CENPF, PDCD11, PRKDC, NUP50, INSYN2B, SMC4, PITRM1, EPRS1, GALNT1, RPRD1A, SPOCK1, NCBP1,
CLSPN, LYPLA1, ZW10, C1GALT1C1, PFKP, UHRF1, HEATR3, DARS2, CORO1C, LTN1, HMMR, VDAC1, EMC1, TTK, ZNF887P, ASAP2, YME1L1, ZGRF1, NEDD1, LRP8, SMCO2, ZNF823, SLC20A1, GFM2, SCYL2,
PBRM1, DHX29, PSMD2, KIAA1549L, VRK2, ZFP91, TUBB8P1, GPD2, GNAI3, DIS3, PLOD2, TNFSF4, IPO5, BUB1B, NF2, FRMD4A, ARHGAP22, KPNA6, DDX10, KPNA3, ATP11C, PDCD6IP, ECT2, BTBD10, ATR,
BCAT1, ZDHHC13, PBK, DHFR, RPEP1, KNSTRN, RRM1, RP11-603J24.9, TCP1, RP11-161H23.10, NUF2, CKAP2, CASP3, ADAM9, ERCC6L, MGAT2, ZMYM1, UQCRBP2, DOCK10, CRK, INTS13, SEPTIN10, TNPO1, IDE, SNAP23,
PRC1, CDYL2, WDFY1, VMA21, GINS1, FANCI, PTPRK, PAFAH1B2, SEC23A, GTF2H3, STK17A, CDC5L, CDK6, FBXO45, LIG4, TUBB6, OSBPL11, NSD2, PCYT1A, CEP170P1, CSE1L, LRRC8D, ERLIN1, RPL23AP33, ICMT
